# p-p-bond-hydrolysis-driven transmembrane transporter activity

Organism: Homo sapiens
Source: Harmonizome dataset GO Molecular Function Annotations 2015
Set type: molecular function

Primary active transport of a solute across a membrane, driven by the hydrolysis of the diphosphate bond of inorganic pyrophosphate, ATP, or another nucleoside triphosphate. The transport protein may or may not be transiently phosphorylated, but the substrate is not phosphorylated. Primary active transport is catalysis of the transport of a solute across a membrane, up the solute's concentration gradient, by binding the solute and undergoing a series of conformational changes. Transport works equally well in either direction and is driven by a primary energy source. (Gene Ontology, GO_0015405)

Genes (101):
ATP1B2, ABCB5, ATP6V0A2, TAP2, ATP6V0C, ATP6V0A4, ATP6V1A, ATP4B, ABCC2, ABCC9, CFTR, ATP6AP1L, ATP8A1, ATP5F1D, ABCA5, ABCA6, ABCC5, PCYOX1, ABCC3, ABCA10, TCIRG1, ATP2C1, ATP2B4, ATP2C2, ATP5F1A,
ATP1A3, ABCD4, TIMM17A, ATP6V1E1, ATP1A4, ABCA9, TIMM44, ABCC6, ATP7A, ATP6V1G3, TAPBP, ABCA7, ABCD3, ATP1B3, ABCA1, ATP2B3, SEC61G, TIMM17B, ABCD2, ATP6V0D1, ABCB9, ABCA13, ATP5F1E, ATP6V0E1, TOMM20,
ATP1B1, ABCA2, ABCC8, ATP6V1H, ATP5F1B, ATP5F1C, FXYD2, ATP2A1, ABCC11, ATP6V1C1, ABCA8, ATP6V1F, ABCC12, ATP2A2, ATP4A, ABCC10, ABCG2, ABCC4, ATP1A2, ATP7B, ATP6V0A1, ABCD1, ATP5PO, ABCB4, ABCB6,
ABCA4, ABCA3, ABCB11, ABCG1, ATP6V0E2, TIMM23, ATP6V1G1, ABCB7, ATP2B1, ATP6V1G2, ATP12A, ABCB1, ABCC1, ATP6V1B2, ABCA12, ATP5PB, ABCB10, ATP1A1, ABCB8, ATP6V1C2, ATP6V1E2, ATP2B2, ATP6AP1, ATP6V1D, ATP2A3,
TAP1

Link: http://amigo.geneontology.org/amigo/term/GO:0015405
